Organism: Homo sapiens
Source: DisGeNET, all sources
Class: Congenital Abnormality

Score 0.1 to 0.3 (4):
EDN1 GLI3 H3-3A SPECC1L

Score below 0.1, mostly text-mined (68):
HSPG2, AFP, MUC1, PIK3CA, PIK3CB, PIK3CD, PIK3CG, VEGFA, NAT1, NAT2, GRK2, SERPING1, CEL, CRP, CYP2C19, EGF, EGFR, EPHB2, ETV3, GNRH1, CXCR3, HGF, HIF1A, HMBS, IFNG,
IL10, CXCL10, INSR, KRT19, MTHFR, MTR, MUC5AC, NGF, PDCL, MAPK1, PTEN, RASA1, BRD2, SSAV1, STK4, ADAM17, TRBV20OR9-2, TGFB1, THBS1, TLN1, TP53, TYMS, TRPV1, FZD4, NRP1,
RGS6, SLC27A5, MMRN1, LPAR3, FOXP3, TENM3, LGR6, TLN2, PARP9, MUC16, MRGPRX3, MRGPRX4, GPR151, OXER1, GPRC6A, MRGPRX1, VN1R17P, GPR166P

Disease: Laryngeal cleft
UMLS: C1840311
